GO0060307 regulation of ventricular cardiac muscle cell membrane repolarization
Mus musculus, miEAA, miRWalk GO mature

microRNAs (14):
- mmu-miR-124-3p
- mmu-miR-149-5p
- mmu-miR-15a-5p
- mmu-miR-181a-5p
- mmu-miR-1a-3p
- mmu-miR-206-3p
- mmu-miR-223-3p
- mmu-miR-26a-5p
- mmu-miR-324-3p
- mmu-miR-34b-5p
- mmu-miR-425-5p
- mmu-miR-541-5p
- mmu-miR-7b-5p
- mmu-miR-9-5p
